Organism: Sus scrofa
Source: Gene Ontology annotations
Aspect: molecular function
Evidence codes: IBA biological aspect of ancestor; IEA electronic annotation

Genes annotated directly (1):
- GNPNAT1 (glucosamine-phosphate N-acetyltransferase 1): enables, IEA; IBA

GO term: glucosamine 6-phosphate N-acetyltransferase activity
Catalysis of the reaction: D-glucosamine 6-phosphate + acetyl-CoA = N-acetyl-D-glucosamine 6-phosphate + CoA + H+.
Identifier: GO:0004343
Synonyms: glucosamine-phosphate N-acetyltransferase activity
Parent terms: is a N-acetyltransferase activity
